Phenotype: Metatarsus valgus
Species: Homo sapiens
Database: Human Phenotype Ontology gene annotations
Description: A condition in which the anterior part of the foot rotates outward away from the midline of the body and the heel remains straight.
Identifier: HP:0010508
Parent terms: is a Abnormal metatarsal morphology

Genes with this phenotype in their diseases (21):
- TGDS (TDP-glucose 4,6-dehydratase): Pierre-Robin sequence-Manzke dysostosis-clinodactyly of the index finger syndrome (ORPHA:1388, occasional)
- BMPR1B (bone morphogenetic protein receptor type 1B): Brachydactyly type C (ORPHA:93384, occasional)
- FKTN (fukutin): Walker-Warburg syndrome (ORPHA:899, very frequent)
- B3GALNT2 (beta-1,3-N-acetylgalactosaminyltransferase 2): Walker-Warburg syndrome (ORPHA:899, very frequent)
- FKRP (fukutin related protein): Walker-Warburg syndrome (ORPHA:899, very frequent)
- POMGNT2 (protein O-linked mannose N-acetylglucosaminyltransferase 2 (beta 1,4-)): Walker-Warburg syndrome (ORPHA:899, very frequent)
- POMT1 (protein O-mannosyltransferase 1): Walker-Warburg syndrome (ORPHA:899, very frequent)
- LARGE1 (LARGE xylosyl- and glucuronyltransferase 1): Walker-Warburg syndrome (ORPHA:899, very frequent)
- B4GAT1 (beta-1,4-glucuronyltransferase 1): Walker-Warburg syndrome (ORPHA:899, very frequent)
- POMK (protein O-mannose kinase): Walker-Warburg syndrome (ORPHA:899, very frequent)
- DAG1 (dystroglycan 1): Walker-Warburg syndrome (ORPHA:899, very frequent)
- AKT1 (AKT serine/threonine kinase 1): Proteus syndrome (ORPHA:744, occasional)
- POMT2 (protein O-mannosyltransferase 2): Walker-Warburg syndrome (ORPHA:899, very frequent)
- CRPPA (CDP-L-ribitol pyrophosphorylase A): Walker-Warburg syndrome (ORPHA:899, very frequent)
- COL4A1 (collagen type IV alpha 1 chain): Walker-Warburg syndrome (ORPHA:899, very frequent)
- POMGNT1 (protein O-linked mannose N-acetylglucosaminyltransferase 1 (beta 1,2-)): Walker-Warburg syndrome (ORPHA:899, very frequent)
- HSPG2 (heparan sulfate proteoglycan 2): Schwartz-Jampel syndrome (ORPHA:800, very frequent)
- SIL1 (SIL1 nucleotide exchange factor): Marinesco-Sjögren syndrome (ORPHA:559, frequent)
- RXYLT1 (ribitol xylosyltransferase 1): Walker-Warburg syndrome (ORPHA:899, very frequent)
- GDF5 (growth differentiation factor 5): Brachydactyly type C (ORPHA:93384, occasional)
- NAA10 (N-alpha-acetyltransferase 10, NatA catalytic subunit): Ogden syndrome (OMIM:300855, 2/8)
